Organism: Homo sapiens
Source: Harmonizome dataset HMDB Metabolites of Enzymes
Set type: metabolite
Association: protein-metabolite associations by manual literature curation
Measurement: association by literature curation

Genes (34):
- SLC27A1 (solute carrier family 27 member 1)
- PNLIPRP1 (pancreatic lipase related protein 1)
- LIPG (lipase G, endothelial type)
- APOA4 (apolipoprotein A4)
- MOGAT1 (monoacylglycerol O-acyltransferase 1)
- CETP (cholesteryl ester transfer protein)
- PNPLA3 (patatin like domain 3, 1-acylglycerol-3-phosphate O-acyltransferase)
- APOE (apolipoprotein E)
- CES1 (carboxylesterase 1)
- APOB (apolipoprotein B)
- LPL (lipoprotein lipase)
- LIPE (lipase E, hormone sensitive type)
- MTTP (microsomal triglyceride transfer protein)
- APOA5 (apolipoprotein A5)
- APOA1 (apolipoprotein A1)
- MGLL (monoglyceride lipase)
- P4HB (prolyl 4-hydroxylase subunit beta)
- CPT1A (carnitine palmitoyltransferase 1A)
- LIPF (lipase F, gastric type)
- MOGAT3 (monoacylglycerol O-acyltransferase 3)
- PLB1 (phospholipase B1)
- DGAT1 (diacylglycerol O-acyltransferase 1)
- CPT1B (carnitine palmitoyltransferase 1B)
- APOC3 (apolipoprotein C3)
- LIPC (lipase C, hepatic type)
- PNPLA4 (patatin like domain 4, phospholipase and triacylglycerol lipase)
- PNLIP (pancreatic lipase)
- MOGAT2 (monoacylglycerol O-acyltransferase 2)
- DGAT2 (diacylglycerol O-acyltransferase 2)
- CPT2 (carnitine palmitoyltransferase 2)
- CD36 (CD36 molecule (CD36 blood group))
- LIPA (lipase A, lysosomal acid type)
- CEL (carboxyl ester lipase)
- PNLIPRP2 (pancreatic lipase related protein 2 (gene/pseudogene))

Gene set: TG(20:3(5Z,8Z,11Z)/20:3n6/18:3(6Z,9Z,12Z))
Link: http://www.hmdb.ca/metabolites/HMDB51197
